# stem cell fate commitment (GO:0048865)

Organism: Danio rerio
Source: FishEnrichr library GO Biological Process GeneRIF Predicted zscore
Set type: genes predicted for the term from their co-expression with genes already linked to it

Genes (94):
- actn2b (actinin, alpha 2b)
- ajuba (ajuba LIM protein)
- akap12b (A-kinase anchoring protein 12b)
- alcamb (activated leukocyte cell adhesion molecule b)
- amotl2a (angiomotin like 2a)
- apela (apelin receptor early endogenous ligand)
- aqp1a.1 (aquaporin 1 (Colton blood group) a, tandem duplicate 1)
- aqp8a.1 (aquaporin 8a, tandem duplicate 1)
- arf1 (ARF GTPase 1)
- bmp10 (bone morphogenetic protein 10)
- ccnd1 (cyclin D1)
- cdh2 (cadherin 2, type 1, N-cadherin (neuronal))
- cdh5 (cadherin 5)
- cdkn1ca (cyclin dependent kinase inhibitor 1Ca)
- cdx4 (caudal type homeobox 4)
- cemip2 (cell migration inducing hyaluronidase 2)
- cers2b (ceramide synthase 2b)
- dhfr (dihydrofolate reductase)
- dlc (deltaC)
- dpy30 (dpy-30 histone methyltransferase complex regulatory subunit)
- dusp6 (dual specificity phosphatase 6)
- dvl2 (dishevelled segment polarity protein 2)
- efnb2b (ephrin B2b)
- egfl7 (EGF like domain multiple 7)
- eif4ebp3l (eukaryotic translation initiation factor 4E binding protein 3, like)
- elavl1a (ELAV like RNA binding protein 1a)
- ephb4b (eph receptor B4b)
- etv4 (ETS variant transcription factor 4)
- fbl (fibrillarin rRNA 2'-O-methyltransferase)
- fgf3 (fibroblast growth factor 3)
- flt4 (fms related receptor tyrosine kinase 4)
- foxa2 (forkhead box A2)
- foxa3 (forkhead box A3)
- foxc1a (forkhead box C1a)
- frem1b (Fras1 related extracellular matrix 1b)
- ftr82 (finTRIM family, member 82)
- fzd7a (frizzled class receptor 7a)
- gar1 (GAR1 ribonucleoprotein)
- gata5 (GATA binding protein 5)
- gata6 (GATA binding protein 6)
- gpc4 (glypican 4)
- hdac1 (histone deacetylase 1)
- her1 (hairy-related 1)
- her7 (hairy and enhancer of split related-7)
- her8a (hairy-related 8a)
- hey2 (hes related family bHLH transcription factor with YRPW motif 2)
- hoxc9a (homeobox C9a)
- hspb7 (heat shock protein family B (small) member 7)
- id1 (inhibitor of DNA binding 1, HLH protein)
- ism1 (isthmin 1)
- itga5 (integrin subunit alpha 5)
- jam3b (junctional adhesion molecule 3b)
- krt8 (keratin 8)
- lamb1a (laminin subunit beta 1a)
- lft1 (lefty1)
- lrrc39 (leucine rich repeat containing 39)
- meox1 (mesenchyme homeobox 1)
- metap2b (methionyl aminopeptidase 2b)
- mttp (microsomal triglyceride transfer protein)
- nkx2.7 (NK2 transcription factor related 7)
- nog1 (noggin 1)
- nppa (natriuretic peptide A)
- olig4 (oligodendrocyte transcription factor 4)
- pard6gb (par-6 family cell polarity regulator gamma b)
- pcna (proliferating cell nuclear antigen)
- plod1a (procollagen-lysine, 2-oxoglutarate 5-dioxygenase 1a)
- qkia (QKI, KH domain containing, RNA binding a)
- rasl11b (RAS-like, family 11, member B)
- rock2a (rho-associated, coiled-coil containing protein kinase 2a)
- ror2 (receptor tyrosine kinase-like orphan receptor 2)
- ryk (receptor like tyrosine kinase)
- sae1 (SUMO1 activating enzyme subunit 1)
- sec31a (SEC31 homolog A, COPII coat complex component)
- selenoh (selenoprotein H)
- slc16a1b (solute carrier family 16 member 1b)
- slc43a1a (solute carrier family 43 member 1a)
- smo (smoothened, frizzled class receptor)
- snai1a (snail family zinc finger 1a)
- sox18 (SRY-box transcription factor 18)
- sp5l (Sp5 transcription factor-like)
- ssrp1a (structure specific recognition protein 1a)
- stab2 (stabilin 2)
- tbx20 (T-box transcription factor 20)
- tbxta (T-box transcription factor Ta)
- tmem88a (transmembrane protein 88 a)
- tnnt2a (troponin T type 2a (cardiac))
- tpm4a (tropomyosin 4a)
- utp25 (UTP25 small subunit processor component)
- vangl2 (VANGL planar cell polarity protein 2)
- wee1 (WEE1 G2 checkpoint kinase)
- wls (Wnt ligand secretion mediator)
- wnt5b (wingless-type MMTV integration site family, member 5b)
- yap1 (Yes1 associated transcriptional regulator)
- ybx1 (Y box binding protein 1)
